Organism: Candida albicans SC5314
Source: Gene Ontology annotations
Aspect: biological process
Evidence codes: IBA biological aspect of ancestor; IMP mutant phenotype

Genes annotated directly (3):
- DYN1 (dynein heavy chain): acts upstream of or within, IMP PMID:15590831; IMP PMID:18211963
- CAALFM_CR01070WA (uncharacterized protein): involved in, IBA
- NIP100 (Nip100p): acts upstream of or within, IMP PMID:18211963 | involved in, IBA

GO term: establishment of mitotic spindle orientation
A cell cycle process that sets the alignment of mitotic spindle relative to other cellular structures.
Identifier: GO:0000132
Synonyms: establishment of spindle orientation involved in mitotic cell cycle; mitotic spindle orientation; orienting of mitotic spindle
Parent terms: is a establishment of mitotic spindle localization; is a establishment of spindle orientation
